Organism: Gallus gallus
Source: Gene Ontology annotations
Aspect: biological process
Evidence codes: IEA electronic annotation

Genes annotated directly (3):
- ITGAV (integrin subunit alpha V): involved in, IEA
- ITGB6 (integrin subunit beta 6): involved in, IEA
- LTBP1: involved in, IEA

Further genes annotated to more specific terms (2):
- FOSL2 (FOS like 2, AP-1 transcription factor subunit)
- JUN (Jun proto-oncogene, AP-1 transcription factor subunit)

GO term: transforming growth factor beta production
The appearance of any member of the transforming growth factor-beta family of cytokines due to biosynthesis or secretion following a cellular stimulus, resulting in an increase in its intracellular or extracellular levels. Transforming growth factor-beta family members include TGF-B1, TGF-B2, and TGF-B3.
Identifier: GO:0071604
Synonyms: TGF-B production; TGF-beta production; TGFb production; TGFbeta production; transforming growth factor-beta production
Parent terms: is a cytokine production
Child terms with annotated genes: transforming growth factor beta1 production (2)
